Organism: Xenopus laevis
Source: Alliance of Genome Resources disease annotations
Evidence codes: IEA electronic annotation

Associated genes (2):
- gpr101.L (G protein-coupled receptor 101 L homeolog): implicated via orthology, IEA based on GPR101 (Hsa)
- gpr101.S (G protein-coupled receptor 101 S homeolog): implicated via orthology, IEA based on GPR101 (Hsa)

Disease: growth hormone secreting pituitary adenoma 2
A growth hormone secreting pituitary adenoma characterized by adult-onset sporadic acromegaly and somatic somatotropinoma that has material basis in mutation in the GPR101 gene on chromosome Xq26.3.
Identifier: DOID:0112007
Synonyms: ACROMEGALY DUE TO PITUITARY ADENOMA 2; GH-secreting pituitary adenoma 2; GPR101-RELATED CONDITION; PAGH2; PITA2; X-linked acromegaly
Parent terms: is a growth hormone secreting pituitary adenoma
